# vasoactive intestinal polypeptide receptor activity

Organism: Sus scrofa
Source: Gene Ontology annotations
Aspect: molecular function
Evidence codes: IBA biological aspect of ancestor; IEA electronic annotation; ISS sequence or structural similarity

Combining with vasoactive intestinal polypeptide to initiate a change in cell activity.

Genes annotated directly (3):
- ADCYAP1R1 (ADCYAP receptor type I): enables, IEA
- VIPR1 (vasoactive intestinal peptide receptor 1): enables, IEA; IBA; ISS
- VIPR2 (vasoactive intestinal peptide receptor 2): enables, IEA; IBA

Identifier: GO:0004999
Parent terms: is a G protein-coupled receptor activity
